Organism: Xenopus tropicalis
Source: Gene Ontology annotations
Aspect: cellular component
Evidence codes: IBA biological aspect of ancestor

Genes annotated directly (2):
- gle1 (GLE1, RNA export mediator): part of, IBA
- nup98 (nucleoporin 98): part of, IBA

GO term: nuclear pore cytoplasmic filaments
Filamentous extensions on cytoplasmic face of the nuclear pore complex (NPC). In S. cerevisiae, Nup159p, Nup82p, and Nup42p contribute to the cytoplasmic filaments. In vertebrates, Nup358 is a major component.
Identifier: GO:0044614
Synonyms: cytoplasmic fibers of the NPC; cytoplasmic fibers of the nuclear pore complex
Parent terms: is a nuclear protein-containing complex; part of nuclear pore
